GO term: nitric oxide transmembrane transporter activity
Species: Homo sapiens
Database: Gene Ontology annotations
Description: Enables the transfer of nitric oxide, nitrogen monoxide, from one side of a membrane to the other.
Identifier: GO:0030184
Parent terms: is a transmembrane transporter activity
Aspect: molecular function
Evidence codes: IDA direct assay

Genes annotated directly (1):
- AQP1 (aquaporin 1 (Colton blood group)): enables, IDA PMID:16682607
